microRNA set: GO0004691 camp dependent protein kinase activity
Species: Homo sapiens
Database: miEAA, miRWalk GO mature

microRNAs (25):
- hsa-miR-29b-3p
- hsa-miR-30e-5p
- hsa-miR-375-3p
- hsa-miR-125b-5p
- hsa-miR-423-5p
- hsa-miR-148b-3p
- hsa-miR-149-5p
- hsa-miR-365a-3p
- hsa-miR-16-5p
- hsa-miR-93-5p
- hsa-miR-331-3p
- hsa-miR-335-5p
- hsa-miR-130b-3p
- hsa-miR-744-5p
- hsa-miR-22-3p
- hsa-miR-652-3p
- hsa-miR-877-3p
- hsa-miR-19b-3p
- hsa-miR-30a-5p
- hsa-miR-1-3p
- hsa-miR-124-3p
- hsa-miR-196b-5p
- hsa-miR-128-3p
- hsa-miR-193b-3p
- hsa-miR-484
